Organism: Mus musculus
Source: Gene Ontology annotations
Aspect: biological process
Evidence codes: IEA electronic annotation; ISO sequence orthology; ISS sequence or structural similarity

Genes annotated directly (2):
- Ceacam1 (CEA cell adhesion molecule 1): involved in, ISS; ISO
- Nckap1l (NCK associated protein 1 like): involved in, ISS; IEA; ISO

GO term: negative regulation of cytotoxic T cell degranulation
Any process that stops, prevents, or reduces the rate of cytotoxic T cell degranulation.
Identifier: GO:0043318
Synonyms: down regulation of cytotoxic T cell degranulation; down-regulation of cytotoxic T cell degranulation; downregulation of cytotoxic T cell degranulation; negative regulation of cytotoxic T cell granule exocytosis; negative regulation of cytotoxic T lymphocyte degranulation; negative regulation of cytotoxic T lymphocyte granule exocytosis
Parent terms: is a negative regulation of T cell mediated cytotoxicity; is a negative regulation of leukocyte degranulation; is a regulation of cytotoxic T cell degranulation
Regulates: negatively regulates cytotoxic T cell degranulation
